Organism: Danio rerio
Source: FishEnrichr library GO Biological Process 2018
Set type: genes annotated to a Gene Ontology biological process

Genes (17):
atp6ap1b atp6v1f atr cfap20 chrd dharma dzip1 foxh1 has2 ndr2 noto rnf207b shha smad5 spaw tbx16 tbxta

Gene list: regulation of heart morphogenesis (GO:2000826)
